# positive regulation of RNA polymerase II transcription preinitiation complex assembly

Organism: Sus scrofa
Source: Gene Ontology annotations
Aspect: biological process
Evidence codes: IBA biological aspect of ancestor

Any process that activates or increases the frequency, rate or extent of RNA polymerase II transcriptional preinitiation complex assembly.

Genes annotated directly (2):
- SUB1 (SUB1 regulator of transcription): involved in, IBA
- F1S1P4: involved in, IBA

Identifier: GO:0045899
Synonyms: positive regulation of RNA polymerase II transcriptional pre-initiation complex assembly; positive regulation of RNA polymerase II transcriptional pre-initiation complex biosynthesis; positive regulation of RNA polymerase II transcriptional preinitiation complex assembly; positive regulation of RNA polymerase II transcriptional preinitiation complex formation; up regulation of RNA polymerase II transcriptional preinitiation complex assembly; up-regulation of RNA polymerase II transcriptional preinitiation complex assembly
Parent terms: is a positive regulation of protein-containing complex assembly; is a regulation of RNA polymerase II transcription preinitiation complex assembly; is a positive regulation of transcription initiation by RNA polymerase II
Regulates: positively regulates RNA polymerase II preinitiation complex assembly
